# SMAD2 (SMAD family member 2) (part 3 of 7)

Organism: Homo sapiens
Source: GTRD 20.06
Method: at least one ChIP-seq meta-cluster of the factor in the promoter, -1000 to +100 bp from the transcription start site

Bound genes, continued:
ENSG00000228350 ENSG00000228393 ENSG00000228404 ENSG00000228430 ENSG00000228437 ENSG00000228477 ENSG00000228485 ENSG00000228572 ENSG00000228624 ENSG00000228782 ENSG00000228791 ENSG00000228799 ENSG00000228801 ENSG00000228839 ENSG00000228903 ENSG00000228917 ENSG00000228918 ENSG00000228956 ENSG00000229010 ENSG00000229068 ENSG00000229155 ENSG00000229167 ENSG00000229204 ENSG00000229291 ENSG00000229299
ENSG00000229386 ENSG00000229388 ENSG00000229498 ENSG00000229539 ENSG00000229550 ENSG00000229582 ENSG00000229590 ENSG00000229647 ENSG00000229666 ENSG00000229715 ENSG00000229766 ENSG00000229782 ENSG00000229836 ENSG00000229840 ENSG00000229862 ENSG00000229931 ENSG00000229947 ENSG00000229970 ENSG00000229989 ENSG00000230022 ENSG00000230024 ENSG00000230046 ENSG00000230061 ENSG00000230080 ENSG00000230084
ENSG00000230091 ENSG00000230098 ENSG00000230124 ENSG00000230138 ENSG00000230183 ENSG00000230185 ENSG00000230201 ENSG00000230216 ENSG00000230249 ENSG00000230309 ENSG00000230310 ENSG00000230323 ENSG00000230337 ENSG00000230434 ENSG00000230492 ENSG00000230530 ENSG00000230555 ENSG00000230570 ENSG00000230593 ENSG00000230612 ENSG00000230641 ENSG00000230647 ENSG00000230658 ENSG00000230690 ENSG00000230695
ENSG00000230731 ENSG00000230832 ENSG00000230866 ENSG00000230910 ENSG00000230914 ENSG00000230955 ENSG00000230992 ENSG00000231017 ENSG00000231079 ENSG00000231147 ENSG00000231154 ENSG00000231160 ENSG00000231170 ENSG00000231188 ENSG00000231240 ENSG00000231294 ENSG00000231304 ENSG00000231441 ENSG00000231461 ENSG00000231566 ENSG00000231584 ENSG00000231643 ENSG00000231648 ENSG00000231702 ENSG00000231711
ENSG00000231764 ENSG00000231770 ENSG00000231793 ENSG00000231802 ENSG00000231808 ENSG00000231840 ENSG00000231856 ENSG00000231881 ENSG00000231920 ENSG00000232022 ENSG00000232044 ENSG00000232046 ENSG00000232065 ENSG00000232098 ENSG00000232104 ENSG00000232185 ENSG00000232212 ENSG00000232238 ENSG00000232298 ENSG00000232352 ENSG00000232412 ENSG00000232445 ENSG00000232480 ENSG00000232498 ENSG00000232504
ENSG00000232518 ENSG00000232599 ENSG00000232663 ENSG00000232793 ENSG00000232874 ENSG00000232912 ENSG00000232951 ENSG00000232999 ENSG00000233008 ENSG00000233021 ENSG00000233028 ENSG00000233058 ENSG00000233098 ENSG00000233108 ENSG00000233203 ENSG00000233225 ENSG00000233246 ENSG00000233255 ENSG00000233297 ENSG00000233367 ENSG00000233387 ENSG00000233396 ENSG00000233460 ENSG00000233483 ENSG00000233509
ENSG00000233516 ENSG00000233528 ENSG00000233529 ENSG00000233531 ENSG00000233547 ENSG00000233639 ENSG00000233672 ENSG00000233720 ENSG00000233723 ENSG00000233737 ENSG00000233747 ENSG00000233797 ENSG00000233806 ENSG00000233825 ENSG00000233836 ENSG00000233850 ENSG00000233854 ENSG00000233858 ENSG00000233871 ENSG00000233885 ENSG00000233891 ENSG00000233902 ENSG00000233937 ENSG00000233996 ENSG00000234026
ENSG00000234062 ENSG00000234076 ENSG00000234122 ENSG00000234177 ENSG00000234233 ENSG00000234261 ENSG00000234282 ENSG00000234323 ENSG00000234336 ENSG00000234350 ENSG00000234494 ENSG00000234509 ENSG00000234567 ENSG00000234678 ENSG00000234685 ENSG00000234688 ENSG00000234690 ENSG00000234695 ENSG00000234703 ENSG00000234771 ENSG00000234775 ENSG00000234784 ENSG00000234816 ENSG00000234832 ENSG00000234928
ENSG00000235008 ENSG00000235009 ENSG00000235010 ENSG00000235013 ENSG00000235021 ENSG00000235042 ENSG00000235058 ENSG00000235079 ENSG00000235084 ENSG00000235121 ENSG00000235151 ENSG00000235159 ENSG00000235182 ENSG00000235189 ENSG00000235214 ENSG00000235237 ENSG00000235280 ENSG00000235308 ENSG00000235354 ENSG00000235363 ENSG00000235382 ENSG00000235410 ENSG00000235420 ENSG00000235491 ENSG00000235494
ENSG00000235501 ENSG00000235510 ENSG00000235663 ENSG00000235685 ENSG00000235785 ENSG00000235790 ENSG00000235910 ENSG00000235924 ENSG00000235944 ENSG00000235945 ENSG00000235994 ENSG00000235997 ENSG00000236008 ENSG00000236021 ENSG00000236053 ENSG00000236153 ENSG00000236156 ENSG00000236172 ENSG00000236200 ENSG00000236255 ENSG00000236269 ENSG00000236307 ENSG00000236318 ENSG00000236327 ENSG00000236343
ENSG00000236352 ENSG00000236514 ENSG00000236519 ENSG00000236527 ENSG00000236591 ENSG00000236617 ENSG00000236643 ENSG00000236677 ENSG00000236714 ENSG00000236751 ENSG00000236773 ENSG00000236790 ENSG00000236816 ENSG00000236888 ENSG00000237004 ENSG00000237021 ENSG00000237053 ENSG00000237054 ENSG00000237126 ENSG00000237138 ENSG00000237139 ENSG00000237212 ENSG00000237276 ENSG00000237298 ENSG00000237301
ENSG00000237352 ENSG00000237380 ENSG00000237436 ENSG00000237438 ENSG00000237490 ENSG00000237517 ENSG00000237528 ENSG00000237609 ENSG00000237637 ENSG00000237753 ENSG00000237786 ENSG00000237797 ENSG00000237854 ENSG00000237945 ENSG00000237978 ENSG00000237980 ENSG00000237990 ENSG00000238021 ENSG00000238045 ENSG00000238058 ENSG00000238085 ENSG00000238123 ENSG00000238150 ENSG00000238166 ENSG00000238279
ENSG00000238287 ENSG00000238290 ENSG00000238755 ENSG00000239280 ENSG00000239293 ENSG00000239332 ENSG00000239445 ENSG00000239500 ENSG00000239523 ENSG00000239539 ENSG00000239569 ENSG00000239659 ENSG00000239881 ENSG00000239911 ENSG00000239926 ENSG00000239941 ENSG00000239969 ENSG00000239985 ENSG00000240006 ENSG00000240050 ENSG00000240063 ENSG00000240216 ENSG00000240429 ENSG00000240790 ENSG00000240875
ENSG00000241098 ENSG00000241146 ENSG00000241690 ENSG00000241754 ENSG00000241859 ENSG00000241907 ENSG00000241990 ENSG00000241991 ENSG00000242073 ENSG00000242136 ENSG00000242147 ENSG00000242180 ENSG00000242242 ENSG00000242337 ENSG00000242411 ENSG00000242675 ENSG00000242737 ENSG00000242759 ENSG00000242791 ENSG00000242850 ENSG00000243024 ENSG00000243193 ENSG00000243440 ENSG00000243479 ENSG00000243491
ENSG00000243498 ENSG00000243501 ENSG00000243766 ENSG00000244036 ENSG00000244086 ENSG00000244144 ENSG00000244153 ENSG00000244167 ENSG00000244239 ENSG00000244265 ENSG00000244286 ENSG00000244300 ENSG00000244358 ENSG00000244513 ENSG00000244541 ENSG00000244560 ENSG00000244561 ENSG00000244573 ENSG00000244619 ENSG00000244627 ENSG00000244649 ENSG00000244730 ENSG00000244879 ENSG00000245059 ENSG00000245156
ENSG00000245281 ENSG00000245322 ENSG00000245330 ENSG00000245468 ENSG00000245526 ENSG00000245552 ENSG00000245694 ENSG00000245750 ENSG00000245768 ENSG00000245904 ENSG00000245910 ENSG00000245958 ENSG00000246095 ENSG00000246250 ENSG00000246263 ENSG00000246323 ENSG00000246334 ENSG00000246448 ENSG00000246560 ENSG00000246575 ENSG00000246596 ENSG00000246877 ENSG00000246889 ENSG00000246982 ENSG00000247199
ENSG00000247317 ENSG00000247324 ENSG00000247381 ENSG00000247699 ENSG00000247735 ENSG00000247844 ENSG00000248050 ENSG00000248092 ENSG00000248101 ENSG00000248121 ENSG00000248161 ENSG00000248222 ENSG00000248231 ENSG00000248235 ENSG00000248275 ENSG00000248278 ENSG00000248334 ENSG00000248351 ENSG00000248458 ENSG00000248503 ENSG00000248515 ENSG00000248587 ENSG00000248626 ENSG00000248668 ENSG00000248692
ENSG00000248727 ENSG00000248740 ENSG00000248803 ENSG00000248925 ENSG00000248993 ENSG00000248996 ENSG00000249071 ENSG00000249085 ENSG00000249092 ENSG00000249112 ENSG00000249116 ENSG00000249141 ENSG00000249149 ENSG00000249152 ENSG00000249240 ENSG00000249249 ENSG00000249330 ENSG00000249333 ENSG00000249345 ENSG00000249378 ENSG00000249406 ENSG00000249421 ENSG00000249423 ENSG00000249494 ENSG00000249519
ENSG00000249572 ENSG00000249673 ENSG00000249679 ENSG00000249738 ENSG00000249740 ENSG00000249741 ENSG00000249773 ENSG00000249786 ENSG00000249819 ENSG00000249846 ENSG00000249898 ENSG00000249967 ENSG00000250039 ENSG00000250048 ENSG00000250061 ENSG00000250068 ENSG00000250103 ENSG00000250159 ENSG00000250174 ENSG00000250222 ENSG00000250229 ENSG00000250243 ENSG00000250244 ENSG00000250257 ENSG00000250264
ENSG00000250299 ENSG00000250309 ENSG00000250339 ENSG00000250341 ENSG00000250343 ENSG00000250344 ENSG00000250362 ENSG00000250376 ENSG00000250385 ENSG00000250398 ENSG00000250448 ENSG00000250508 ENSG00000250519 ENSG00000250522 ENSG00000250538 ENSG00000250600 ENSG00000250602 ENSG00000250619 ENSG00000250620 ENSG00000250622 ENSG00000250629 ENSG00000250634 ENSG00000250654 ENSG00000250678 ENSG00000250728
ENSG00000250740 ENSG00000250762 ENSG00000250771 ENSG00000250929 ENSG00000250938 ENSG00000251026 ENSG00000251131 ENSG00000251151 ENSG00000251161 ENSG00000251271 ENSG00000251298 ENSG00000251299 ENSG00000251322 ENSG00000251396 ENSG00000251405 ENSG00000251445 ENSG00000251461 ENSG00000251504 ENSG00000251508 ENSG00000251513 ENSG00000251518 ENSG00000251526 ENSG00000251529 ENSG00000251535 ENSG00000251569
ENSG00000251583 ENSG00000251604 ENSG00000251614 ENSG00000251661 ENSG00000251670 ENSG00000251675 ENSG00000251680 ENSG00000251802 ENSG00000252139 ENSG00000252211 ENSG00000252284 ENSG00000253125 ENSG00000253133 ENSG00000253172 ENSG00000253196 ENSG00000253217 ENSG00000253227 ENSG00000253244 ENSG00000253266 ENSG00000253320 ENSG00000253330 ENSG00000253348 ENSG00000253379 ENSG00000253390 ENSG00000253395
ENSG00000253477 ENSG00000253507 ENSG00000253512 ENSG00000253535 ENSG00000253549 ENSG00000253552 ENSG00000253553 ENSG00000253582 ENSG00000253603 ENSG00000253610 ENSG00000253618 ENSG00000253633 ENSG00000253653 ENSG00000253669 ENSG00000253688 ENSG00000253695 ENSG00000253702 ENSG00000253720 ENSG00000253771 ENSG00000253777 ENSG00000253852 ENSG00000253861 ENSG00000253866 ENSG00000253917 ENSG00000253954
ENSG00000253981 ENSG00000254010 ENSG00000254014 ENSG00000254027 ENSG00000254067 ENSG00000254233 ENSG00000254271 ENSG00000254286 ENSG00000254328 ENSG00000254333 ENSG00000254348 ENSG00000254363 ENSG00000254427 ENSG00000254479 ENSG00000254481 ENSG00000254483 ENSG00000254554 ENSG00000254610 ENSG00000254635 ENSG00000254670 ENSG00000254678 ENSG00000254692 ENSG00000254699 ENSG00000254732 ENSG00000254762
ENSG00000254779 ENSG00000254789 ENSG00000254791 ENSG00000254842 ENSG00000254854 ENSG00000254860 ENSG00000254929 ENSG00000254966 ENSG00000254973 ENSG00000254979 ENSG00000255027 ENSG00000255045 ENSG00000255050 ENSG00000255054 ENSG00000255073 ENSG00000255104 ENSG00000255121 ENSG00000255136 ENSG00000255139 ENSG00000255145 ENSG00000255146 ENSG00000255182 ENSG00000255193 ENSG00000255198 ENSG00000255234
ENSG00000255236 ENSG00000255254 ENSG00000255257 ENSG00000255267 ENSG00000255292 ENSG00000255311 ENSG00000255326 ENSG00000255330 ENSG00000255339 ENSG00000255369 ENSG00000255390 ENSG00000255400 ENSG00000255427 ENSG00000255432 ENSG00000255439 ENSG00000255443 ENSG00000255471 ENSG00000255507 ENSG00000255508 ENSG00000255513 ENSG00000255517 ENSG00000255552 ENSG00000255568 ENSG00000255595 ENSG00000255663
ENSG00000255666 ENSG00000255669 ENSG00000255730 ENSG00000255830 ENSG00000255835 ENSG00000255864 ENSG00000255872 ENSG00000255899 ENSG00000255921 ENSG00000255966 ENSG00000255992 ENSG00000256007 ENSG00000256028 ENSG00000256030 ENSG00000256035 ENSG00000256044 ENSG00000256073 ENSG00000256083 ENSG00000256100 ENSG00000256155 ENSG00000256164 ENSG00000256206 ENSG00000256248 ENSG00000256347 ENSG00000256372
ENSG00000256377 ENSG00000256407 ENSG00000256500 ENSG00000256514 ENSG00000256552 ENSG00000256566 ENSG00000256591 ENSG00000256594 ENSG00000256632 ENSG00000256646 ENSG00000256678 ENSG00000256717 ENSG00000256725 ENSG00000256742 ENSG00000256825 ENSG00000256861 ENSG00000256902 ENSG00000256925 ENSG00000256943 ENSG00000256950 ENSG00000256966 ENSG00000256969 ENSG00000256982 ENSG00000257052 ENSG00000257126
ENSG00000257135 ENSG00000257146 ENSG00000257155 ENSG00000257169 ENSG00000257179 ENSG00000257191 ENSG00000257231 ENSG00000257252 ENSG00000257303 ENSG00000257319 ENSG00000257327 ENSG00000257331 ENSG00000257341 ENSG00000257355 ENSG00000257379 ENSG00000257433 ENSG00000257488 ENSG00000257489 ENSG00000257503 ENSG00000257512 ENSG00000257520 ENSG00000257582 ENSG00000257658 ENSG00000257718 ENSG00000257800
ENSG00000257803 ENSG00000257808 ENSG00000257818 ENSG00000257839 ENSG00000257847 ENSG00000257912 ENSG00000257921 ENSG00000257951 ENSG00000257953 ENSG00000257954 ENSG00000258017 ENSG00000258038 ENSG00000258048 ENSG00000258072 ENSG00000258077 ENSG00000258082 ENSG00000258101 ENSG00000258107 ENSG00000258186 ENSG00000258256 ENSG00000258285 ENSG00000258311 ENSG00000258325 ENSG00000258384 ENSG00000258404
ENSG00000258446 ENSG00000258457 ENSG00000258465 ENSG00000258474 ENSG00000258507 ENSG00000258529 ENSG00000258535 ENSG00000258539 ENSG00000258568 ENSG00000258569 ENSG00000258578 ENSG00000258592 ENSG00000258605 ENSG00000258633 ENSG00000258636 ENSG00000258653 ENSG00000258655 ENSG00000258658 ENSG00000258665 ENSG00000258674 ENSG00000258675 ENSG00000258677 ENSG00000258691 ENSG00000258704 ENSG00000258728
ENSG00000258743 ENSG00000258746 ENSG00000258748 ENSG00000258754 ENSG00000258777 ENSG00000258790 ENSG00000258793 ENSG00000258815 ENSG00000258881 ENSG00000258924 ENSG00000258957 ENSG00000258982 ENSG00000258999 ENSG00000259023 ENSG00000259053 ENSG00000259054 ENSG00000259060 ENSG00000259066 ENSG00000259080 ENSG00000259084 ENSG00000259088 ENSG00000259115 ENSG00000259132 ENSG00000259164 ENSG00000259171
ENSG00000259215 ENSG00000259235 ENSG00000259251 ENSG00000259270 ENSG00000259275 ENSG00000259280 ENSG00000259301 ENSG00000259316 ENSG00000259319 ENSG00000259347 ENSG00000259348 ENSG00000259349 ENSG00000259353 ENSG00000259354 ENSG00000259370 ENSG00000259380 ENSG00000259404 ENSG00000259409 ENSG00000259424 ENSG00000259441 ENSG00000259459 ENSG00000259461 ENSG00000259466 ENSG00000259467 ENSG00000259475
ENSG00000259498 ENSG00000259522 ENSG00000259569 ENSG00000259577 ENSG00000259595 ENSG00000259603 ENSG00000259609 ENSG00000259635 ENSG00000259641 ENSG00000259685 ENSG00000259687 ENSG00000259700 ENSG00000259709 ENSG00000259717 ENSG00000259723 ENSG00000259738 ENSG00000259750 ENSG00000259753 ENSG00000259784 ENSG00000259788 ENSG00000259826 ENSG00000259827 ENSG00000259843 ENSG00000259863 ENSG00000259867
ENSG00000259899 ENSG00000259923 ENSG00000259943 ENSG00000259984 ENSG00000260000 ENSG00000260007 ENSG00000260018 ENSG00000260031 ENSG00000260057 ENSG00000260081 ENSG00000260093 ENSG00000260101 ENSG00000260148 ENSG00000260156 ENSG00000260170 ENSG00000260173 ENSG00000260213 ENSG00000260219 ENSG00000260233 ENSG00000260274 ENSG00000260281 ENSG00000260282 ENSG00000260285 ENSG00000260342 ENSG00000260350
ENSG00000260352 ENSG00000260404 ENSG00000260430 ENSG00000260443 ENSG00000260475 ENSG00000260493 ENSG00000260498 ENSG00000260519 ENSG00000260526 ENSG00000260537 ENSG00000260565 ENSG00000260572 ENSG00000260608 ENSG00000260641 ENSG00000260657 ENSG00000260658 ENSG00000260669 ENSG00000260678 ENSG00000260702 ENSG00000260714 ENSG00000260729 ENSG00000260735 ENSG00000260742 ENSG00000260774 ENSG00000260778
ENSG00000260782 ENSG00000260806 ENSG00000260837 ENSG00000260874 ENSG00000260899 ENSG00000260908 ENSG00000260910 ENSG00000260924 ENSG00000260927 ENSG00000260992 ENSG00000261002 ENSG00000261029 ENSG00000261067 ENSG00000261071 ENSG00000261130 ENSG00000261147 ENSG00000261202 ENSG00000261215 ENSG00000261220 ENSG00000261226 ENSG00000261227 ENSG00000261242 ENSG00000261303 ENSG00000261348 ENSG00000261349
ENSG00000261420 ENSG00000261423 ENSG00000261427 ENSG00000261431 ENSG00000261439 ENSG00000261459 ENSG00000261485 ENSG00000261487 ENSG00000261496 ENSG00000261514 ENSG00000261553 ENSG00000261575 ENSG00000261595 ENSG00000261604 ENSG00000261606 ENSG00000261717 ENSG00000261730 ENSG00000261759 ENSG00000261804 ENSG00000261832 ENSG00000261882 ENSG00000261884 ENSG00000261886 ENSG00000262001 ENSG00000262099
ENSG00000262302 ENSG00000262304 ENSG00000262408 ENSG00000262481 ENSG00000262583 ENSG00000262587 ENSG00000262633 ENSG00000262660 ENSG00000262728 ENSG00000262801 ENSG00000262879 ENSG00000262920 ENSG00000263020 ENSG00000263063 ENSG00000263096 ENSG00000263125 ENSG00000263146 ENSG00000263212 ENSG00000263293 ENSG00000263307 ENSG00000263311 ENSG00000263585 ENSG00000263627 ENSG00000263684 ENSG00000263748
ENSG00000263809 ENSG00000263873 ENSG00000263884 ENSG00000263917 ENSG00000263934 ENSG00000263958 ENSG00000264057 ENSG00000264058 ENSG00000264070 ENSG00000264116 ENSG00000264148 ENSG00000264187 ENSG00000264300 ENSG00000264340 ENSG00000264458 ENSG00000264538 ENSG00000264545 ENSG00000264575 ENSG00000264589 ENSG00000264630 ENSG00000264668 ENSG00000264714 ENSG00000264772 ENSG00000264845 ENSG00000264860
ENSG00000264920 ENSG00000265008 ENSG00000265028 ENSG00000265061 ENSG00000265179 ENSG00000265257 ENSG00000265313 ENSG00000265342 ENSG00000265451 ENSG00000265758 ENSG00000265818 ENSG00000265888 ENSG00000266013 ENSG00000266101 ENSG00000266149 ENSG00000266184 ENSG00000266202 ENSG00000266282 ENSG00000266304 ENSG00000266441 ENSG00000266527 ENSG00000266673 ENSG00000266824 ENSG00000266865 ENSG00000266904
ENSG00000266929 ENSG00000266950 ENSG00000266955 ENSG00000266969 ENSG00000267001 ENSG00000267002 ENSG00000267022 ENSG00000267046 ENSG00000267047 ENSG00000267059 ENSG00000267110 ENSG00000267113 ENSG00000267120 ENSG00000267125 ENSG00000267140 ENSG00000267142 ENSG00000267144 ENSG00000267146 ENSG00000267147 ENSG00000267148 ENSG00000267168 ENSG00000267173 ENSG00000267174 ENSG00000267179 ENSG00000267184
ENSG00000267188 ENSG00000267191 ENSG00000267228 ENSG00000267261 ENSG00000267265 ENSG00000267268 ENSG00000267278 ENSG00000267280 ENSG00000267282 ENSG00000267299 ENSG00000267312 ENSG00000267314 ENSG00000267321 ENSG00000267322 ENSG00000267332 ENSG00000267334 ENSG00000267340 ENSG00000267348 ENSG00000267360 ENSG00000267383 ENSG00000267395 ENSG00000267416 ENSG00000267417 ENSG00000267422 ENSG00000267426
ENSG00000267446 ENSG00000267475 ENSG00000267477 ENSG00000267519 ENSG00000267530 ENSG00000267532 ENSG00000267552 ENSG00000267581 ENSG00000267598 ENSG00000267618 ENSG00000267642 ENSG00000267658 ENSG00000267676 ENSG00000267691 ENSG00000267699 ENSG00000267737 ENSG00000267740 ENSG00000267750 ENSG00000267751 ENSG00000267764 ENSG00000267778 ENSG00000267799 ENSG00000267827 ENSG00000267852 ENSG00000267858
ENSG00000267905 ENSG00000267952 ENSG00000267986 ENSG00000268061 ENSG00000268107 ENSG00000268133 ENSG00000268163 ENSG00000268186 ENSG00000268230 ENSG00000268266 ENSG00000268364 ENSG00000268400 ENSG00000268620 ENSG00000268643 ENSG00000268744 ENSG00000268750 ENSG00000268784 ENSG00000268790 ENSG00000268858 ENSG00000268870 ENSG00000268889 ENSG00000269014 ENSG00000269019 ENSG00000269026 ENSG00000269028
ENSG00000269038 ENSG00000269054 ENSG00000269107 ENSG00000269110 ENSG00000269139 ENSG00000269303 ENSG00000269307 ENSG00000269388 ENSG00000269476 ENSG00000269514 ENSG00000269533 ENSG00000269590 ENSG00000269646 ENSG00000269749 ENSG00000269755 ENSG00000269811 ENSG00000269859 ENSG00000269921 ENSG00000269961 ENSG00000269968 ENSG00000270024 ENSG00000270084 ENSG00000270136 ENSG00000270149 ENSG00000270177
ENSG00000270252 ENSG00000270299 ENSG00000270316 ENSG00000270330 ENSG00000270332 ENSG00000270344 ENSG00000270419 ENSG00000270433 ENSG00000270435 ENSG00000270458 ENSG00000270504 ENSG00000270562 ENSG00000270578 ENSG00000270604 ENSG00000270607 ENSG00000270673 ENSG00000270705 ENSG00000270709 ENSG00000270745 ENSG00000270761 ENSG00000270775 ENSG00000270781 ENSG00000270798 ENSG00000270872 ENSG00000270874
ENSG00000270876 ENSG00000270982 ENSG00000270993 ENSG00000270997 ENSG00000271002 ENSG00000271022 ENSG00000271040 ENSG00000271099 ENSG00000271109 ENSG00000271119 ENSG00000271192 ENSG00000271200 ENSG00000271275 ENSG00000271335 ENSG00000271343 ENSG00000271361 ENSG00000271380 ENSG00000271412 ENSG00000271414 ENSG00000271443 ENSG00000271474 ENSG00000271536 ENSG00000271538 ENSG00000271576 ENSG00000271596
ENSG00000271616 ENSG00000271618 ENSG00000271707 ENSG00000271711 ENSG00000271714 ENSG00000271727 ENSG00000271741 ENSG00000271784 ENSG00000271849 ENSG00000271853 ENSG00000271855 ENSG00000271857 ENSG00000271880 ENSG00000271888 ENSG00000271918 ENSG00000271938 ENSG00000271943 ENSG00000271949 ENSG00000271959 ENSG00000271991 ENSG00000272057 ENSG00000272081 ENSG00000272086 ENSG00000272104 ENSG00000272139
ENSG00000272145 ENSG00000272146 ENSG00000272162 ENSG00000272170 ENSG00000272172 ENSG00000272192 ENSG00000272195 ENSG00000272205 ENSG00000272259 ENSG00000272269 ENSG00000272273 ENSG00000272274 ENSG00000272277 ENSG00000272282 ENSG00000272297 ENSG00000272384 ENSG00000272410 ENSG00000272438 ENSG00000272455 ENSG00000272459 ENSG00000272476 ENSG00000272502 ENSG00000272508 ENSG00000272523 ENSG00000272524
ENSG00000272525 ENSG00000272556 ENSG00000272562 ENSG00000272617 ENSG00000272639 ENSG00000272645 ENSG00000272647 ENSG00000272657 ENSG00000272662 ENSG00000272663 ENSG00000272677 ENSG00000272679 ENSG00000272692 ENSG00000272693 ENSG00000272721 ENSG00000272741 ENSG00000272752 ENSG00000272762 ENSG00000272772 ENSG00000272801 ENSG00000272822 ENSG00000272853 ENSG00000272869 ENSG00000272888 ENSG00000272894
ENSG00000272896 ENSG00000272916 ENSG00000272921 ENSG00000272931 ENSG00000272933 ENSG00000272967 ENSG00000272969 ENSG00000272980 ENSG00000272981 ENSG00000272994 ENSG00000273004 ENSG00000273009 ENSG00000273015 ENSG00000273025 ENSG00000273046 ENSG00000273049 ENSG00000273062 ENSG00000273084 ENSG00000273106 ENSG00000273129 ENSG00000273154 ENSG00000273155 ENSG00000273179 ENSG00000273184 ENSG00000273189
ENSG00000273217 ENSG00000273249 ENSG00000273269 ENSG00000273270 ENSG00000273272 ENSG00000273297 ENSG00000273299 ENSG00000273340 ENSG00000273341 ENSG00000273345 ENSG00000273432 ENSG00000273433 ENSG00000273472 ENSG00000273512 ENSG00000273537 ENSG00000273571 ENSG00000273596 ENSG00000273623 ENSG00000273654 ENSG00000273674 ENSG00000273677 ENSG00000273734 ENSG00000273784 ENSG00000273796 ENSG00000273870
ENSG00000273908 ENSG00000273961 ENSG00000273998 ENSG00000274064 ENSG00000274086 ENSG00000274259 ENSG00000274265 ENSG00000274269 ENSG00000274293 ENSG00000274310 ENSG00000274322 ENSG00000274430 ENSG00000274520 ENSG00000274527 ENSG00000274547 ENSG00000274605 ENSG00000274637 ENSG00000274732 ENSG00000274760 ENSG00000274775 ENSG00000274798 ENSG00000274874 ENSG00000274915 ENSG00000274922 ENSG00000274934
ENSG00000275038 ENSG00000275069 ENSG00000275157 ENSG00000275198 ENSG00000275201 ENSG00000275294 ENSG00000275372 ENSG00000275559 ENSG00000275613 ENSG00000275630 ENSG00000275645 ENSG00000275646 ENSG00000275674 ENSG00000275693 ENSG00000275981 ENSG00000276087 ENSG00000276089 ENSG00000276116 ENSG00000276141 ENSG00000276185 ENSG00000276229 ENSG00000276302 ENSG00000276398 ENSG00000276418 ENSG00000276496
ENSG00000276528 ENSG00000276530 ENSG00000276538 ENSG00000276609 ENSG00000276670 ENSG00000276680 ENSG00000276771 ENSG00000276784 ENSG00000276805 ENSG00000276958 ENSG00000276991 ENSG00000277013 ENSG00000277041 ENSG00000277072 ENSG00000277108 ENSG00000277112 ENSG00000277119 ENSG00000277129 ENSG00000277142 ENSG00000277311 ENSG00000277357 ENSG00000277427 ENSG00000277444 ENSG00000277460 ENSG00000277469
ENSG00000277496 ENSG00000277502 ENSG00000277511 ENSG00000277524 ENSG00000277527 ENSG00000277542 ENSG00000277583 ENSG00000277599 ENSG00000277602 ENSG00000277653 ENSG00000277755 ENSG00000277782 ENSG00000277809 ENSG00000277830 ENSG00000277922 ENSG00000277967 ENSG00000277994 ENSG00000278013 ENSG00000278020 ENSG00000278045 ENSG00000278050 ENSG00000278072 ENSG00000278144 ENSG00000278217 ENSG00000278234
ENSG00000278292 ENSG00000278324 ENSG00000278334 ENSG00000278592 ENSG00000278773 ENSG00000278802 ENSG00000278822 ENSG00000278860 ENSG00000278865 ENSG00000278866 ENSG00000278905 ENSG00000278922 ENSG00000278934 ENSG00000278952 ENSG00000278954 ENSG00000278957 ENSG00000278962 ENSG00000278964 ENSG00000278965 ENSG00000278966 ENSG00000278977 ENSG00000278982 ENSG00000278983 ENSG00000278995 ENSG00000278999
ENSG00000279005 ENSG00000279021 ENSG00000279035 ENSG00000279036 ENSG00000279043 ENSG00000279045 ENSG00000279048 ENSG00000279056 ENSG00000279086 ENSG00000279093 ENSG00000279095 ENSG00000279114 ENSG00000279120 ENSG00000279137 ENSG00000279140 ENSG00000279146 ENSG00000279160 ENSG00000279161 ENSG00000279171 ENSG00000279199 ENSG00000279201 ENSG00000279212 ENSG00000279227 ENSG00000279248 ENSG00000279257
